microRNA set: RP11-10O17.2
Species: Homo sapiens
Database: miEAA, NPInter mature

microRNAs (1):
- hsa-miR-106a-3p
